Organism: Homo sapiens
Source: ChEA3 tissue library, lymphatic
Content: genes co-expressed with the factor in samples of this tissue

Co-expressed genes (300):
BIRC7 IGLJ1 RFPL4AP1 SPMIP7 BIK IFNA21 IGLV6-57 IGHA2 NLRP11 VSTM2B RP11-478C6.6 HLA-DQA2 RP13-565O16.2 FATE1 CCDC190 MEF2B HLA-DRB5 RP1-151B14.9 FANCA ASCL1 IGHJ3P TRBJ2-6 RASGRF1 CYMP TRBJ2-5
PHF21B RGS10 HLA-DRB1 AC011515.2 RGS13 SLC2A5 IGLJ4 RP11-811O14.1 ISX IGHVII-51-2 GUCA1A IGLV3-7 LYZ TNFRSF17 CPA5 PIF1 RP11-673C5.1 KREMEN2 PPP2R3B IGHV8-51-1 MBD2 RP11-493L12.6 HLA-DMA ADA SNRPFP4
THOP1 RP11-107C10.1 ALDH5A1 RAB42 ZBED2 CTD-2318O12.1 ATF5 CXCL10 GRHPR HLA-DPA3 CH507-236L23.4 HLA-DRA IFNA4 AC004980.8 IL36A MZB1 TP73 RCCD1 RP11-589N15.1 TCF3 LY6H LIPM RP11-927P21.8 CHAF1A RP11-393B14.2
GCSAM XIRP1 NKAIN4 HLA-DRB3 NFATC1 MYO7A LINC03040 TBX10 SIT1 KRT31 SLC38A5 CHIT1 IL17REL PCNA PPP4R4 MYBPH PSKH2 DUSP29 LILRA4 TRAV15 KRT32 CCDC88A ADAMDEC1 AC005786.3 ZPBP
PHF6 BTNL3 TRAJ61 RPL4 DHFR IGHV1OR16-1 TRAV11 KCNK10 IFI30 HMGB1P17 SNAP23P1 IGLC1 RP11-22B23.2 CHTF18 RASAL1 CSH1 RP11-434D2.9 RP11-216P6.2 NTF4 SNRPCP11 RP11-551L14.7 GNG13 MEP1A DMRT2 XXBAC-BCX105D18.9
E2F1 UQCRH SEC61B GPNMB CTSZ IRAG2 DAZAP1 HNRNPAB NR1H3 ASMT TEKT5 TACC3 PRKCD NXPH2 DENND6B VCX LSM8 IBSP AP001342.1 EIF4EBP2P1 IGLJ5 BUB1B MELTF COL26A1 SRMS
LILRB4 BTNL9 SRSF9 RP11-746M1.2 COL17A1 TRBJ2-7 SSRP1 WHRN DTX1 S100A14 CTB-113I20.1 CDC25A RPL7AP64 HLA-DQB1 CCL18 LCE1A ELL3 VDAC1P9 CTC-412M14.6 NDUFA3P3 CTA-714B7.4 DSG3 CTPS2 U2AF2 PTHLH
UBA2 HMGN1P13 IFNA13 CST4 TEX19 IFNA6 KRT5 HMGB1 RFTN1 IGHV1OR15-9 RABL6 RP11-349G13.2 MCM3 CENPA ANGPTL6 PTPN2 HNRNPL LMNB1 RP11-1137G4.4 QARS MT4 SNRPGP17 SLC27A6 TSPOAP1 PABPN1
UBTF RECQL5 LSS MAP3K7CL DDX11 LCE1C SMPD3 IFNWP4 PLA2G7 SNX10 SSTR3 MS4A12 CXXC1 RBBP8 OR7E140P LIN28B NAT14 DBIP2 RP11-408A13.2 RP11-293G6__B.8 SOST NAPSB RP11-279O22.1 NPM1 RP11-640N20.1
RP11-359P18.1 IFNA1 RP11-616K6.1 USP2 CCDC110 RP11-927P21.11 SGPP1 PAICS AMH C1QBP TERT PTPRT HTR5A FRMPD3 REPIN1 LACRT RP11-120K18.3 OR5B2 KRT15 ADAMTS14 CT45A5 RP11-766F14.2 AIRE GJB6 ACY3
NFATC2IP MTA1 RP13-685P2.7 SEMA4A RECQL4 FANCD2 BNIP3P3 SLC25A19 HDAC1 HOMER2P2 RPS7 RBMXL2 SYT17 IL4R CCK MCM7 MBD1 FMO1 SEC11C DSC3 U2SURP TTTY25P REEP2 RP11-433C9.3 IGHVII-60-1
SAMD1 PPM1J FCRL3 LCE1F SLBP FAM163B IGHD3-22 PGAM5P1 GRSF1 CLEC17A ALYREF EVPLL SNRPA RUMY4 EPPIN-WFDC6 FABP6 CBLN3 GNG8 ENPP3 TMEM150B AC009474.2 ENSA MCOLN2 CTD-2105E13.6 CD27

Transcription factor: MYOD1 (myogenic differentiation 1)
